Organism: Homo sapiens
Source: miEAA, GO Annotations indirect mature

microRNAs (21):
hsa-miR-3925-3p, hsa-miR-515-5p, hsa-miR-6804-5p, hsa-let-7e-5p, hsa-miR-2115-5p, hsa-miR-488-5p, hsa-miR-544b, hsa-miR-193b-3p, hsa-miR-324-5p, hsa-miR-1-3p, hsa-miR-92a-3p, hsa-miR-34a-5p, hsa-miR-766-3p, hsa-miR-665, hsa-miR-10b-3p, hsa-miR-597-3p, hsa-miR-4790-5p, hsa-miR-519e-5p, hsa-miR-93-5p, hsa-miR-222-3p, hsa-miR-24-3p

microRNA set: DNA replication proofreading (GO:0045004)
